# cerebral cortex (part 5 of 12)

Organism: Mus musculus
Source: Alliance of Genome Resources curated wild-type expression
Aspect: anatomical structure
Further genes annotated only to more specific terms: 1659

Genes expressed here, continued:
- Fstl1: (TS27, RNA in situ) PMID:19595790; (TS24, RNA in situ) PMID:19595790; 1 more
- Fstl5: (TS28, RNA in situ) PMID:16602821
- Fth1: (TS22, RNA in situ) PMID:14681479; (TS28, RNA in situ) PMID:16602821
- Ftsj3: (TS28, RNA in situ) PMID:16602821
- Fubp1: (TS28, RNA in situ) PMID:16602821; (TS27, RNA in situ) PMID:16033648; 1 more
- Fubp3: (TS22, RNA in situ) PMID:14681479
- Fuca1: (TS22, RNA in situ) PMID:14681479
- Fuca2: (TS22, RNA in situ) PMID:14681479
- Furin (furin, paired basic amino acid cleaving enzyme): (TS28, knock-in reporter) PMID:24194600
- Fus: (TS21, RNA in situ) PMID:15618518; (TS21, RNA in situ) PMID:16033648; 3 more
- Fut4: (TS22, western) PMID:23615909; (TS27, immunohistochemistry) PMID:23615909; 4 more
- Fxr1: (TS21, RNA in situ) PMID:16033648; (TS27, RNA in situ) PMID:16033648
- Fxr2: (TS21, RNA in situ) PMID:16033648; (TS27, RNA in situ) PMID:16033648
- Fxyd7: (TS22, RNA in situ) PMID:30635555; (TS24, RNA in situ) PMID:15142957
- Fyco1: (TS28, RNA in situ) PMID:16602821
- Fyn (Fyn proto-oncogene, Src family tyrosine kinase): (TS28, RNA in situ) PMID:9655502; (TS22, RNA in situ) PMID:14681479
- Fzd1: (TS28, knock-in reporter); (TS22, RNA in situ) PMID:34321999; 3 more
- Fzd10: (TS28, RT-PCR); (TS28, knock-in reporter); 1 more
- Fzd2: (TS28, RNA in situ) PMID:15226823; (TS23, RNA in situ) PMID:17953485; 4 more
- Fzd3: (TS22, RNA in situ) PMID:34321999; (TS22, RNA in situ) PMID:14681479; 1 more
- Fzd4 (frizzled class receptor 4): (TS20, RNA in situ) PMID:17582687; (TS22, RNA in situ) PMID:14681479
- Fzd5: (TS28, RNA in situ) PMID:15226823
- Fzd6: (TS28, RT-PCR); (TS22, RNA in situ) PMID:14681479
- Fzd7: (TS20, RNA in situ) PMID:17582687; (TS22, RNA in situ) PMID:14681479
- Fzd8: (TS28, knock-in reporter); (TS22, RNA in situ) PMID:17953485; 2 more
- Fzd9: (TS22, RNA in situ) PMID:34321999; (TS20, RNA in situ) PMID:31351040; 1 more
- Fzr1: (TS27, western) PMID:34942119; (TS28, western) PMID:34942119
- G3bp1: (TS27, RNA in situ) PMID:16033648; (TS28, knock-in reporter) PMID:24194600; 2 more
- G3bp2: (TS21, RNA in situ) PMID:16033648; (TS27, RNA in situ) PMID:16033648
- G6pc1: (TS25, RT-PCR) PMID:27215380
- G6pc3: (TS25, RT-PCR) PMID:27215380; (TS22, RNA in situ) PMID:14681479
- G6pdx: (TS25, RT-PCR) PMID:27215380
- Gaa: (TS28, RNA in situ) PMID:10233847; (TS28, RNA in situ) PMID:16602821
- Gab1: (TS22, RNA in situ) PMID:12819203
- Gab2: (TS22, RNA in situ) PMID:12819203
- Gabarapl1: (TS28, RT-PCR) PMID:42072352; (TS24, RT-PCR) PMID:42072352
- Gabarapl2: (TS28, knock-in reporter) PMID:24194600
- Gabbr1: (TS28, RNA in situ) PMID:16602821; (TS28, RT-PCR); 1 more
- Gabpa: (TS22, RNA in situ) PMID:14681479; (TS28, northern) PMID:15656975; 3 more
- Gabpb1: (TS28, northern) PMID:15656975; (TS28, RT-PCR) PMID:15656975
- Gabra1: (TS27, western) PMID:31910261; (TS28, western) PMID:31910261; 5 more
- Gabra2: (TS24, western) PMID:31910261; (TS28, western) PMID:31910261; 1 more
- Gabra3: (TS28, RT-PCR)
- Gabra4: (TS28, RT-PCR); (TS28, RT-PCR) PMID:10078620; 1 more
- Gabra5: (TS21, RNA in situ) PMID:21862448
- Gabra6: (TS28, RNA in situ) PMID:16602821
- Gabrb1: (TS28, knock-in reporter) PMID:24194600; (TS22, RNA in situ) PMID:14681479; 1 more
- Gabrb2: (TS28, RT-PCR) PMID:29184203; (TS23, RT-PCR) PMID:29184203; 2 more
- Gabrg1: (TS28, RNA in situ) PMID:16602821
- Gabrg2: (TS28, western) PMID:31910261; (TS28, western) PMID:28864826; 5 more
- Gabrq: (TS28, RT-PCR)
- Gabrr1: (TS25, western) PMID:20123002
- Gabrr2: (TS28, RNA in situ) PMID:16602821; (TS25, western) PMID:20123002
- Gabrr3: (TS25, western) PMID:20123002; (TS28, RNA in situ) PMID:16602821
- Gad1: (TS27, western) PMID:9177246; (TS25, RNA in situ) PMID:15163631; 35 more
- Gad2: (TS28, RNA in situ) PMID:29786085; (TS28, RNA in situ) PMID:33408624; 13 more
- Gadd45a: (TS28, RT-PCR) PMID:22970179; (TS27, western) PMID:22970179; 7 more
- Gadd45b: (TS25, RT-PCR) PMID:38697111
- Gadd45g: (TS22, RNA in situ) PMID:14681479; (TS25, RT-PCR) PMID:38697111; 1 more
- Gak: (TS28, RNA in situ) PMID:16602821; (TS28, RNA in situ) PMID:15226823
- Gal: (TS28, RNA in situ) PMID:16602821; (TS28, RT-PCR)
- Galk1: (TS22, RNA in situ) PMID:14681479
- Galk2: (TS22, RNA in situ) PMID:14681479
- Galm: (TS25, RT-PCR) PMID:27215380
- Galnt1 (polypeptide N-acetylgalactosaminyltransferase 1): (TS28, RNA in situ) PMID:16602821; (TS22, RNA in situ) PMID:14681479
- Galnt10: (TS22, RNA in situ) PMID:14681479
- Galnt14: (TS22, RNA in situ) PMID:14681479
- Galnt16: (TS22, RNA in situ) PMID:14681479
- Galnt17: (TS22, RNA in situ) PMID:14681479
- Galnt18: (TS22, RNA in situ) PMID:14681479
- Galnt5: (TS28, RNA in situ) PMID:16602821
- Galnt7: (TS22, RNA in situ) PMID:21862448; (TS22, RNA in situ) PMID:14681479
- Galnt9: (TS22, RNA in situ) PMID:14681479
- Galntl6: (TS22, RNA in situ) PMID:14681479
- Ganab: (TS22, RNA in situ) PMID:14681479
- Gap43 (growth associated protein 43): (TS26, immunohistochemistry) PMID:10657302
- Gapdh: (TS27, RT-PCR) PMID:39966711; (TS22, RNA in situ) PMID:14681479; 2 more
- Gapdhs: (TS25, RT-PCR) PMID:27215380
- Gars1 (glycyl-tRNA synthetase 1): (TS22, RNA in situ) PMID:14681479
- Gart: (TS22, RNA in situ) PMID:14681479
- Gas1: (TS22, RNA in situ) PMID:14681479; (TS22, RNA in situ) PMID:30635555; 2 more
- Gas5: (TS22, RNA in situ) PMID:14681479
- Gata1: (TS22, RNA in situ) PMID:14681479
- Gata2: (TS26, RNA in situ) PMID:30635555; (TS22, RNA in situ) PMID:14681479
- Gata6: (TS28, RNA in situ) PMID:16602821
- Gatad2b: (TS24, immunohistochemistry) PMID:38238293
- Gba1: (TS22, RNA in situ) PMID:14681479; (TS27, RNA in situ) PMID:11749048
- Gba2: (TS23, RNA in situ) PMID:21267068
- Gbe1 (1,4-alpha-glucan branching enzyme 1): (TS25, RT-PCR) PMID:27215380; (TS22, RNA in situ) PMID:14681479
- Gbgt1: (TS22, RNA in situ) PMID:14681479
- Gbp2: (TS22, RNA in situ) PMID:14681479
- Gbx2: (TS27, RNA in situ) PMID:15618518; (TS24, knock-in reporter) PMID:28219675; 1 more
- Gcat: (TS22, RNA in situ) PMID:14681479
- Gcdh: (TS28, RT-PCR)
- Gcgr: (TS28, RT-PCR) PMID:8156917
- Gch1: (TS22, RNA in situ) PMID:14681479
- Gck: (TS28, RT-PCR); (TS25, RT-PCR) PMID:27215380
- Gclc: (TS22, RNA in situ) PMID:14681479; (TS22, RNA in situ) PMID:11933164; 1 more
- Gclm: (TS24, RNA in situ) PMID:11933164; (TS22, RNA in situ) PMID:11933164
- Gcm2: (TS28, RNA in situ) PMID:16602821; (TS24, RT-PCR) PMID:9770492
- Gcnt1 (glucosaminyl (N-acetyl) transferase 1, core 2): (TS22, RNA in situ) PMID:14681479
- Gcsam: (TS28, RT-PCR)
- Gcsh: (TS22, RNA in situ) PMID:14681479
- Gdf11: (TS24, RNA in situ) PMID:10072786; (TS28, knock-in reporter) PMID:24194600; 1 more
- Gdf15: (TS24, RT-PCR) PMID:10524241; (TS28, RT-PCR) PMID:10524241
- Gdf2 (growth differentiation factor 2): (TS22, RT-PCR) PMID:10894782
- Gdf5: (TS26, RNA in situ) PMID:30635555
- Gdi1: (TS27, RNA in situ) PMID:7543319
- Gdi2: (TS22, RNA in situ) PMID:14681479
- Gdnf: (TS28, RT-PCR); (TS28, RNA in situ) PMID:16602821
- Gdpd5: (TS28, RNA in situ) PMID:15226823
- Gemin2: (TS21, RNA in situ) PMID:16033648; (TS27, RNA in situ) PMID:16033648; 1 more
- Gfap: (TS20, western) PMID:25227738; (TS20, western) PMID:27287808; 53 more
- Gfod1 (glucose-fructose oxidoreductase domain containing 1): (TS28, knock-in reporter) PMID:24194600
- Gfod2: (TS28, knock-in reporter) PMID:24194600
- Gfpt1: (TS22, RNA in situ) PMID:14681479; (TS28, knock-in reporter) PMID:24194600
- Gfra4 (glial cell line derived neurotrophic factor family receptor alpha 4): (TS28, RNA in situ) PMID:10958791; (TS28, RNA in situ) PMID:10860579
- Ggnbp2: (TS21, RNA in situ) PMID:15618518
- Ggt7: (TS22, RNA in situ) PMID:14681479
- Ghitm: (TS22, RNA in situ) PMID:14681479
- Ghr (growth hormone receptor): (TS28, RT-PCR); (TS28, RNA in situ) PMID:16602821
- Ghrh: (TS28, RT-PCR)
- Ghrhr (growth hormone releasing hormone receptor): (TS28, knock-in reporter) PMID:24194600
- Ginm1: (TS28, knock-in reporter) PMID:24194600
- Gins1: (TS22, RNA in situ) PMID:14681479
- Gipc1: (TS27, western) PMID:10414980
- Gja1: (TS22, western) PMID:28507509; (TS20, RT-PCR) PMID:16420439; 3 more
- Gja4: (TS28, RNA in situ) PMID:16602821
- Gjc2: (TS28, northern) PMID:11501764
- Gjc3: (TS28, northern) PMID:11501764
- Gjd2: (TS28, northern) PMID:11501764
- Gla: (TS28, RT-PCR)
- Glb1: (TS28, RT-PCR) PMID:42072352; (TS24, RT-PCR) PMID:42072352; 1 more
- Glcci1 (glucocorticoid induced transcript 1): (TS24, RNA in situ) PMID:28744915
- Glce: (TS28, RNA in situ) PMID:16602821
- Gldc: (TS28, RNA in situ) PMID:16602821; (TS22, RNA in situ) PMID:14681479
- Gle1: (TS21, RNA in situ) PMID:16033648; (TS27, RNA in situ) PMID:16033648
- Glg1: (TS28, RNA in situ) PMID:15226823
- Gli1: (TS28, RNA in situ) PMID:11748155; (TS28, RNA in situ) PMID:16602821; 3 more
- Gli2 (GLI-Kruppel family member GLI2): (TS28, RNA in situ) PMID:16602821
- Gli3: (TS28, RNA in situ) PMID:16602821; (TS22, RNA in situ) PMID:14681479
- Glo1: (TS28, RNA in situ) PMID:16602821; (TS20, RNA in situ) PMID:25456498
- Glp1r: (TS28, RT-PCR) PMID:8156917; (TS26, RT-PCR) PMID:8156917
- Glra2: (TS28, knock-in reporter) PMID:24194600
- Glra3: (TS28, knock-in reporter); (TS28, RT-PCR)
- Glrb: (TS22, RNA in situ) PMID:14681479
- Glrp1: (TS28, RT-PCR)
- Glrx2: (TS22, RNA in situ) PMID:14681479
- Glrx3: (TS28, knock-in reporter) PMID:24194600
- Gls: (TS22, RNA in situ) PMID:14681479
- Glud1: (TS28, RNA in situ) PMID:16602821; (TS22, RNA in situ) PMID:14681479
- Glul: (TS22, RNA in situ) PMID:14681479; (TS28, immunohistochemistry) PMID:16414032
- Glycam1: (TS28, RNA in situ) PMID:16602821
- Glyctk: (TS22, RNA in situ) PMID:19521500
- Glyr1 (glyoxylate reductase 1 homolog (Arabidopsis)): (TS28, RNA in situ) PMID:15226823
- Gm20186: (TS22, RNA in situ) PMID:14681479
- Gm28836: (TS26, RT-PCR) PMID:30560934
- Gm30263: (TS28, RT-PCR) PMID:23040067
- Gm40264: (TS28, RNA in situ) PMID:28335007; (TS22, RNA in situ) PMID:28335007
- Gm4129: (TS28, RNA in situ) PMID:16602821
- Gm41584: (TS28, RT-PCR) PMID:23040067
- Gmds: (TS22, RNA in situ) PMID:14681479
- Gmeb1: (TS28, RNA in situ) PMID:15226823
- Gmfg: (TS28, northern) PMID:16873721
- Gmppa: (TS28, RNA in situ) PMID:16602821
- Gmppb: (TS22, RNA in situ) PMID:14681479
- Gmpr2: (TS22, RNA in situ) PMID:14681479
- Gmps: (TS22, RNA in situ) PMID:14681479
- Gna12 (guanine nucleotide binding protein, alpha 12): (TS28, RNA in situ) PMID:16602821
- Gna13: (TS28, knock-in reporter) PMID:24194600; (TS28, RNA in situ) PMID:16602821
- Gnai1: (TS27, RNA in situ) PMID:33025585; (TS28, RNA in situ) PMID:33025585; 4 more
- Gnai2: (TS22, RNA in situ) PMID:14681479
- Gnao1: (TS28, immunohistochemistry) PMID:18729205; (TS22, RNA in situ) PMID:14681479; 2 more
- Gnaq: (TS28, RNA in situ) PMID:16602821
- Gnas: (TS28, RNA in situ) PMID:16602821
- Gnaz: (TS23, RNA in situ) PMID:16919471
- Gnb1: (TS24, RT-PCR) PMID:28334111; (TS28, RT-PCR); 1 more
- Gnb1l (guanine nucleotide binding protein (G protein), beta polypeptide 1-like): (TS28, RT-PCR) PMID:14614146
- Gnb2: (TS21, western) PMID:28334111; (TS25, western) PMID:28334111; 5 more
- Gnb3: (TS23, RT-PCR) PMID:28334111; (TS24, RT-PCR) PMID:28334111
- Gnb4: (TS23, RT-PCR) PMID:28334111; (TS24, RT-PCR) PMID:28334111
- Gnb5: (TS23, RT-PCR) PMID:28334111; (TS24, RT-PCR) PMID:28334111
- Gng13: (TS28, RNA in situ) PMID:33057964; (TS28, northern) PMID:17497668
- Gng7 (guanine nucleotide binding protein (G protein), gamma 7): (TS28, RNA in situ) PMID:16602821
- Gnpat: (TS22, RNA in situ) PMID:14681479
- Gnpnat1: (TS22, RNA in situ) PMID:14681479
- Golga2: (TS28, immunohistochemistry) PMID:27256505
- Golga4: (TS22, RNA in situ) PMID:14681479
- Gorasp2: (TS28, RNA in situ) PMID:15226823
- Gosr2: (TS28, knock-in reporter) PMID:24194600
- Got1: (TS28, knock-in reporter) PMID:24194600; (TS22, RNA in situ) PMID:14681479
- Got2: (TS22, RNA in situ) PMID:14681479
- Gp1bb: (TS28, RNA in situ) PMID:16602821
- Gpam: (TS22, RNA in situ) PMID:14681479
- Gpank1: (TS27, RNA in situ) PMID:16033648; (TS21, RNA in situ) PMID:16033648
- Gpatch1: (TS21, RNA in situ) PMID:16033648; (TS27, RNA in situ) PMID:16033648
- Gpatch4: (TS27, RNA in situ) PMID:16033648; (TS21, RNA in situ) PMID:16033648
- Gpc4 (glypican 4): (TS21, RNA in situ) PMID:7657705
- Gpd2: (TS22, RNA in situ) PMID:14681479
- Gphn: (TS28, western) PMID:28864826; (TS28, western) PMID:31910261; 6 more
- Gpi1: (TS25, RT-PCR) PMID:27215380; (TS22, RNA in situ) PMID:14681479
- Gpm6a: (TS26, immunohistochemistry) PMID:1286213; (TS24, immunohistochemistry) PMID:1286213; 3 more
- Gpm6b: (TS26, immunohistochemistry) PMID:1286213; (TS22, immunohistochemistry) PMID:1286213; 3 more
- Gpnmb: (TS28, knock-in reporter) PMID:24194600
- Gpr101: (TS22, RNA in situ) PMID:14681479
- Gpr12: (TS22, RNA in situ) PMID:12574419; (TS23, RNA in situ) PMID:21267068; 1 more
- Gpr132: (TS27, RT-PCR) PMID:15927955; (TS24, RT-PCR) PMID:15927955; 1 more
- Gpr137b: (TS28, knock-in reporter) PMID:24194600
- Gpr139: (TS26, RNA in situ) PMID:16378626
- Gpr142: (TS26, RNA in situ) PMID:16378626
- Gpr151: (TS28, RT-PCR)
- Gpr158: (TS28, RNA in situ) PMID:28851741; (TS28, RNA in situ) PMID:16602821; 1 more
- Gpr176: (TS28, knock-in reporter) PMID:24194600
- Gpr183: (TS28, knock-in reporter) PMID:24194600; (TS28, RNA in situ) PMID:16602821
- Gpr19: (TS28, RT-PCR); (TS28, knock-in reporter)
- Gpr21: (TS23, RNA in situ) PMID:21267068
- Gpr22: (TS28, knock-in reporter) PMID:24194600
- Gpr26: (TS22, RNA in situ) PMID:17363172; (TS28, RNA in situ) PMID:17363172
- Gpr3: (TS28, knock-in reporter); (TS28, RT-PCR)
- Gpr37 (G protein-coupled receptor 37): (TS28, RT-PCR); (TS28, RNA in situ) PMID:16602821; 1 more
- Gpr4: (TS28, RT-PCR) PMID:15927955; (TS24, RT-PCR) PMID:15927955; 1 more
- Gpr50 (G-protein-coupled receptor 50): (TS26, immunohistochemistry) PMID:22860215; (TS22, RT-PCR) PMID:25689717; 1 more
- Gpr55: (TS22, western) PMID:26730399; (TS27, western) PMID:26730399; 4 more
- Gpr6: (TS28, RNA in situ) PMID:16602821; (TS28, RT-PCR); 1 more
- Gpr65 (G-protein coupled receptor 65): (TS24, RT-PCR) PMID:15927955; (TS27, RT-PCR) PMID:15927955; 2 more
- Gpr68: (TS24, RT-PCR) PMID:15927955; (TS28, RT-PCR) PMID:15927955; 1 more
- Gpr83: (TS28, RT-PCR)
- Gpr85: (TS24, RNA in situ) PMID:15018813; (TS28, RNA in situ) PMID:15018813; 1 more
- Gpr88 (G-protein coupled receptor 88): (TS22, RNA in situ) PMID:30635555; (TS22, RNA in situ) PMID:14681479; 1 more
- Gprc5b: (TS28, RT-PCR) PMID:15677768
- Gprc5d (G protein-coupled receptor, family C, group 5, member D): (TS28, RT-PCR) PMID:15677768
- Gprin1 (G protein-regulated inducer of neurite outgrowth 1): (TS28, immunohistochemistry) PMID:18729205; (TS25, RNA in situ) PMID:18729205; 3 more
- Gpt: (TS22, RNA in situ) PMID:14681479
- Gpt2: (TS22, RNA in situ) PMID:14681479
- Gpx1: (TS22, RNA in situ) PMID:14681479
- Gpx2: (TS23, RNA in situ) PMID:21323725; (TS24, RNA in situ) PMID:21323725; 4 more
- Gpx3: (TS21, RNA in situ) PMID:21948268; (TS22, RNA in situ) PMID:21948268; 10 more
- Gpx4 (glutathione peroxidase 4): (TS23, RNA in situ) PMID:16458079; (TS28, immunohistochemistry) PMID:16684775
- Gpx6: (TS22, RNA in situ) PMID:14681479
- Gpx7 (glutathione peroxidase 7): (TS23, RNA in situ) PMID:21267068
- Gpx8: (TS22, RNA in situ) PMID:14681479
- Gramd2a: (TS28, RNA in situ) PMID:15226823
- Grap: (TS28, RT-PCR) PMID:30610177
- Grb10: (TS26, RT-PCR) PMID:40523800
- Grb2: (TS25, RNA in situ) PMID:7689150; (TS28, RT-PCR)
- Grcc10: (TS28, knock-in reporter) PMID:24194600
- Greb1: (TS28, RNA in situ) PMID:15226823
- Greb1l: (TS24, RNA in situ) PMID:29100091
- Grhl1: (TS28, RNA in situ) PMID:16602821
- Gria1: (TS21, RNA in situ) PMID:18250082; (TS22, RNA in situ) PMID:34321999; 7 more
- Gria2: (TS28, RNA in situ) PMID:16602821; (TS26, immunohistochemistry) PMID:15145078; 3 more
- Gria3: (TS28, western) PMID:25218043; (TS28, RT-PCR); 1 more
- Gria4: (TS28, western) PMID:25218043; (TS22, RNA in situ) PMID:34321999; 1 more
- Grid1: (TS28, RNA in situ) PMID:16602821; (TS28, RT-PCR)
- Grid2 (glutamate receptor, ionotropic, delta 2): (TS28, RT-PCR)
- Grik1: (TS28, knock-in reporter) PMID:24194600; (TS22, RNA in situ) PMID:14681479
- Grik2: (TS28, RT-PCR)
- Grik5: (TS28, knock-in reporter); (TS28, RT-PCR)
- Grin1: (TS28, RNA in situ) PMID:16602821; (TS28, RT-PCR); 5 more
- Grin2a: (TS28, RT-PCR); (TS28, RNA in situ) PMID:16602821; 4 more
- Grin2b: (TS28, immunohistochemistry) PMID:10846156; (TS23, RT-PCR) PMID:22565825; 5 more
- Grin2c: (TS28, RNA in situ) PMID:16602821; (TS28, RT-PCR)
- Grin3a: (TS26, RNA in situ) PMID:30635555; (TS28, knock-in reporter) PMID:24194600
- Grin3b (glutamate receptor, ionotropic, NMDA3B): (TS28, RNA in situ) PMID:16602821
- Grk2: (TS28, RNA in situ) PMID:16602821
- Grk3: (TS28, RNA in situ) PMID:16602821
- Grk5: (TS28, RT-PCR); (TS28, knock-in reporter)
- Grm1: (TS28, knock-in reporter); (TS22, RNA in situ) PMID:14681479; 2 more
- Grm3: (TS28, knock-in reporter); (TS28, knock-in reporter) PMID:24194600; 3 more
- Grm4: (TS25, RT-PCR) PMID:23416452; (TS28, RNA in situ) PMID:16602821; 1 more
- Grm5: (TS28, RNA in situ) PMID:16602821; (TS28, western) PMID:19362146
- Grm7: (TS28, knock-in reporter); (TS28, RT-PCR)
- Grm8: (TS28, RT-PCR); (TS28, RNA in situ) PMID:7722646; 1 more
- Grn: (TS28, immunohistochemistry) PMID:20737593; (TS28, knock-in reporter) PMID:20737593; 1 more
- Grp (gastrin releasing peptide): (TS22, RNA in situ) PMID:14681479
- Grsf1: (TS21, RNA in situ) PMID:16033648; (TS27, RNA in situ) PMID:16033648
- Grtp1: (TS28, RNA in situ) PMID:16602821
- Gsc2: (TS28, RNA in situ) PMID:16602821
- Gsdme (gasdermin E): (TS28, RT-PCR)
- Gsk3a: (TS23, knock-in reporter) PMID:23185619; (TS28, RNA in situ) PMID:16602821; 1 more
- Gsk3b: (TS25, RT-PCR) PMID:27215380; (TS23, knock-in reporter) PMID:23185619; 4 more
- Gsn: (TS28, RNA in situ) PMID:16602821; (TS22, RNA in situ) PMID:14681479
- Gspt2: (TS22, RNA in situ) PMID:21862448
- Gss: (TS22, RNA in situ) PMID:14681479
- Gsta1: (TS22, RNA in situ) PMID:14681479
- Gsta13: (TS22, RNA in situ) PMID:14681479
- Gsta2: (TS22, RNA in situ) PMID:14681479
- Gsta4: (TS22, RNA in situ) PMID:14681479
- Gstm2 (glutathione S-transferase, mu 2): (TS28, RNA in situ) PMID:16602821; (TS22, RNA in situ) PMID:14681479
- Gstm5 (glutathione S-transferase, mu 5): (TS22, RNA in situ) PMID:14681479
- Gstm7: (TS28, RNA in situ) PMID:16602821
- Gsto2: (TS22, RNA in situ) PMID:14681479
- Gstp1: (TS28, RNA in situ) PMID:16602821; (TS22, RNA in situ) PMID:14681479
- Gstp2: (TS22, RNA in situ) PMID:14681479
- Gstt2: (TS28, RT-PCR)
- Gstz1: (TS22, RNA in situ) PMID:14681479
- Gsx1: (TS28, RT-PCR); (TS21, RNA in situ) PMID:15618518; 2 more
- Gtf2b: (TS22, western) PMID:25972180; (TS28, western) PMID:25972180; 2 more
- Gtf2e1: (TS22, RNA in situ) PMID:14681479
- Gtf2h2: (TS22, RNA in situ) PMID:14681479
- Gtf2i: (TS20, immunohistochemistry) PMID:20642858; (TS27, RNA in situ) PMID:15618518; 1 more
- Gtf2ird1: (TS23, immunohistochemistry) PMID:12971990; (TS27, immunohistochemistry) PMID:12971990; 5 more
- Gtf3c2 (general transcription factor IIIC, polypeptide 2, beta): (TS22, RNA in situ) PMID:14681479
- Gtpbp2: (TS28, RNA in situ) PMID:16602821
- Guca1a (guanylate cyclase activator 1a (retina)): (TS28, RNA in situ) PMID:16602821
- Guca2a: (TS23, RNA in situ) PMID:21267068
- Gucy1a1: (TS22, RNA in situ) PMID:30635555; (TS22, RNA in situ) PMID:14681479
- Gucy1b1: (TS22, RNA in situ) PMID:14681479
- Guk1: (TS22, RNA in situ) PMID:14681479
- Gulo (gulonolactone (L-) oxidase): (TS22, RNA in situ) PMID:14681479
- Gusb: (TS22, RNA in situ) PMID:14681479
- Gyg1: (TS28, knock-in reporter) PMID:24194600; (TS22, RNA in situ) PMID:14681479
- Gys1: (TS25, RT-PCR) PMID:27215380; (TS22, RNA in situ) PMID:14681479
- Gys2: (TS25, RT-PCR) PMID:27215380
- Gzmk: (TS28, RT-PCR) PMID:10407175; (TS28, RNA in situ) PMID:10407175; 1 more
- H1f0: (TS28, immunohistochemistry) PMID:28766996
- H1f1: (TS22, RNA in situ) PMID:21122108; (TS28, RT-PCR) PMID:29184203
- H1f10: (TS28, immunohistochemistry) PMID:28766996; (TS28, knock-in reporter) PMID:24194600
- H2-Aa: (TS28, RNA in situ) PMID:16602821
- H2-D1: (TS28, RT-PCR); (TS28, RT-PCR) PMID:18416856
- H2-DMa: (TS28, RT-PCR)
- H2-DMb1: (TS28, RT-PCR)
- H2-K1: (TS28, RT-PCR) PMID:18416856
- H2-M2: (TS28, RT-PCR) PMID:18416856
- H2-M3: (TS20, RNA in situ) PMID:26040564; (TS28, RT-PCR) PMID:18416856; 1 more
- H2-Q1: (TS28, RT-PCR) PMID:18416856
- H2-Q10: (TS28, RT-PCR) PMID:18416856
- H2-Q2 (histocompatibility 2, Q region locus 2): (TS28, RT-PCR) PMID:18416856
- H2-Q4: (TS28, RT-PCR) PMID:18416856
- H2-Q5: (TS28, RT-PCR) PMID:18416856
- H2-Q6: (TS28, RT-PCR) PMID:18416856
- H2-Q7: (TS28, RT-PCR) PMID:18416856
- H2-T11-ps: (TS28, RT-PCR) PMID:18416856
- H2-T13: (TS28, RT-PCR) PMID:18416856
- H2-T22: (TS28, RT-PCR) PMID:18416856
- H2-T23: (TS28, RT-PCR) PMID:18416856
- H2-T24: (TS28, RT-PCR) PMID:18416856
- H2-T27: (TS28, RT-PCR) PMID:18416856
- H2ac4: (TS28, RT-PCR) PMID:29184203
- H2ax: (TS20, western) PMID:38459149; (TS22, immunohistochemistry) PMID:31844323; 3 more
- H2az1: (TS23, RNA in situ) PMID:16919471
- H2az2: (TS23, immunohistochemistry) PMID:31712428
- H2bc4: (TS22, RNA in situ) PMID:14681479
- H3f3a: (TS28, RT-PCR) PMID:29184203
- H3f3b: (TS28, RNA in situ) PMID:15226823
- H4c16: (TS28, RT-PCR) PMID:29184203
- H6pd: (TS25, RT-PCR) PMID:27215380
- Habp4: (TS28, RNA in situ) PMID:16602821
- Hacd3: (TS28, RNA in situ) PMID:16602821
- Hacd4: (TS28, RNA in situ) PMID:16602821
- Hace1: (TS28, RNA in situ) PMID:16602821
- Hacl1: (TS28, RNA in situ) PMID:16602821
- Hadh: (TS28, RT-PCR)
- Hadha (hydroxyacyl-CoA dehydrogenase trifunctional multienzyme complex subunit alpha): (TS22, RNA in situ) PMID:14681479
- Hagh: (TS22, RNA in situ) PMID:14681479
- Haghl: (TS22, RNA in situ) PMID:14681479
- Hand1: (TS22, RNA in situ) PMID:14681479
- Hap1: (TS25, immunohistochemistry) PMID:11971876; (TS22, RNA in situ) PMID:10713390; 2 more
- Hapln1: (TS28, knock-in reporter) PMID:24194600
- Hars1: (TS22, RNA in situ) PMID:14681479; (TS28, RT-PCR)
- Has2: (TS22, RNA in situ) PMID:14681479
- Has3: (TS28, knock-in reporter) PMID:24194600
- Hat1: (TS23, RNA in situ) PMID:21267068
- Haus6: (TS22, RNA in situ) PMID:14681479
- Hbb-bs: (TS28, RNA in situ) PMID:16602821
- Hbegf: (TS24, western) PMID:11684657; (TS24, immunohistochemistry) PMID:11684657
- Hbp1: (TS28, RNA in situ) PMID:15226823
- Hccs: (TS28, RT-PCR)
- Hcfc2: (TS28, RNA in situ) PMID:16602821
- Hcn1: (TS21, RT-PCR) PMID:34429357; (TS26, RT-PCR) PMID:34429357; 2 more
- Hcn2: (TS23, RT-PCR) PMID:34429357; (TS21, RT-PCR) PMID:34429357; 2 more
- Hcn3: (TS21, RT-PCR) PMID:34429357; (TS23, RT-PCR) PMID:34429357; 2 more
- Hcn4: (TS23, RT-PCR) PMID:34429357; (TS21, immunohistochemistry) PMID:34429357; 3 more
- Hcrt: (TS28, RNA in situ) PMID:16602821
- Hcrtr1: (TS28, RT-PCR)
- Hdac1: (TS28, western) PMID:28337219; (TS28, RT-PCR) PMID:29184203; 3 more
- Hdac10: (TS28, RNA in situ) PMID:16602821; (TS28, knock-in reporter) PMID:24194600; 1 more
- Hdac2: (TS23, RT-PCR) PMID:23359715; (TS26, immunohistochemistry) PMID:23359715; 15 more
- Hdac3: (TS28, RNA in situ) PMID:16602821; (TS28, RT-PCR) PMID:29184203
- Hdac4: (TS28, RT-PCR) PMID:29184203
- Hdac5: (TS28, RNA in situ) PMID:16602821
- Hdac6: (TS27, western) PMID:29791853; (TS27, western) PMID:21791548; 5 more
- Hddc3: (TS28, RNA in situ) PMID:16602821
- Hdgfl3 (HDGF like 3): (TS27, immunohistochemistry) PMID:19237540; (TS23, immunohistochemistry) PMID:19237540; 1 more
- Hdlbp: (TS21, RNA in situ) PMID:16033648
- Hecw1: (TS22, RNA in situ) PMID:14681479; (TS23, RNA in situ) PMID:21267068
- Heg1: (TS28, knock-in reporter) PMID:24194600
- Helz2: (TS22, RNA in situ) PMID:14681479
- Hemgn (hemogen): (TS28, knock-in reporter) PMID:24194600
- Hepacam: (TS22, RNA in situ) PMID:14681479
- Herc2: (TS28, western) PMID:27528230
- Herc3: (TS28, RNA in situ) PMID:16602821
- Hes1: (TS22, western) PMID:27719760; (TS28, RNA in situ) PMID:16602821; 5 more
- Hes3: (TS22, RNA in situ) PMID:14681479
- Hes5: (TS20, RNA in situ) PMID:22923088; (TS22, RNA in situ) PMID:30635555; 10 more
- Hes6: (TS24, RNA in situ) PMID:19968968; (TS27, RNA in situ) PMID:19968968; 4 more
- Hes7: (TS27, RNA in situ) PMID:15618518
- Hexa: (TS24, RT-PCR) PMID:42072352; (TS28, RT-PCR) PMID:42072352
- Hexb: (TS28, northern) PMID:7918686; (TS28, knock-in reporter) PMID:24194600; 1 more
- Hey2: (TS22, RNA in situ) PMID:21122108; (TS23, RNA in situ) PMID:10415358
- Heyl: (TS28, knock-in reporter) PMID:24194600; (TS27, RNA in situ) PMID:15618518
- Hgd: (TS22, RNA in situ) PMID:14681479
- Hgf: (TS28, RT-PCR); (TS28, RNA in situ) PMID:16602821
- Hgh1: (TS28, RNA in situ) PMID:16602821
- Hgsnat: (TS28, RNA in situ) PMID:16602821
- Hhex: (TS21, RNA in situ) PMID:15618518; (TS28, RNA in situ) PMID:16602821
- Hhipl1: (TS28, knock-in reporter) PMID:24194600
- Hibadh: (TS28, knock-in reporter) PMID:24194600; (TS28, RNA in situ) PMID:16602821
- Hic1 (hypermethylated in cancer 1): (TS28, RT-PCR) PMID:21309068
- Hif1a: (TS24, RT-PCR) PMID:42072352; (TS28, RNA in situ) PMID:16602821; 1 more
- Hif1an: (TS28, RT-PCR) PMID:20399150
- Hinfp: (TS21, RNA in situ) PMID:15618518
- Hip1: (TS27, RNA in situ) PMID:14651920
- Hip1r: (TS21, RNA in situ) PMID:24712472; (TS25, RNA in situ) PMID:24712472; 1 more
- Hipk1: (TS28, RT-PCR) PMID:22095214; (TS22, RT-PCR) PMID:22095214; 3 more
- Hipk2 (homeodomain interacting protein kinase 2): (TS22, RNA in situ) PMID:14681479
- Hira: (TS28, RNA in situ) PMID:16602821; (TS28, immunohistochemistry) PMID:14614146; 1 more
- Hivep2: (TS27, northern) PMID:14624490; (TS21, RNA in situ) PMID:15618518; 4 more
- Hivep3: (TS22, RNA in situ) PMID:12001065
- Hk1: (TS22, RNA in situ) PMID:14681479
- Hk2: (TS22, RNA in situ) PMID:14681479; (TS25, RT-PCR) PMID:27215380
- Hk3: (TS25, RT-PCR) PMID:27215380
- Hlf: (TS22, RNA in situ) PMID:14681479
- Hmbs: (TS22, RNA in situ) PMID:14681479; (TS28, knock-in reporter) PMID:24194600
- Hmg20a: (TS25, western) PMID:39395799; (TS22, western) PMID:39395799; 6 more
- Hmg20b: (TS26, western) PMID:39395799; (TS22, western) PMID:39395799; 5 more
- Hmga1 (high mobility group AT-hook 1): (TS28, knock-in reporter) PMID:24194600
- Hmgb1 (high mobility group box 1): (TS22, immunohistochemistry) PMID:12609598; (TS21, RNA in situ) PMID:15618518; 1 more
- Hmgb2: (TS21, RNA in situ) PMID:15618518; (TS27, RNA in situ) PMID:15618518
- Hmgb3: (TS27, RNA in situ) PMID:15618518; (TS21, RNA in situ) PMID:15618518
- Hmgcll1: (TS22, RNA in situ) PMID:14681479
- Hmgcs1: (TS22, RNA in situ) PMID:14681479
- Hmgn1 (high mobility group nucleosomal binding domain 1): (TS22, RNA in situ) PMID:14681479
- Hmgn2: (TS21, RNA in situ) PMID:15618518; (TS22, western) PMID:31699896; 1 more
- Hmox2: (TS22, RNA in situ) PMID:14681479
- Hmx3: (TS21, RNA in situ) PMID:15618518
- Hnf1b: (TS22, RNA in situ) PMID:14681479; (TS21, RNA in situ) PMID:15618518
- Hnf4a: (TS22, RNA in situ) PMID:14681479
- Hnrnpa1: (TS27, RNA in situ) PMID:16033648; (TS21, RNA in situ) PMID:16033648
- Hnrnpa2b1: (TS21, RT-PCR) PMID:35253879; (TS27, RT-PCR) PMID:35253879
- Hnrnpa3 (heterogeneous nuclear ribonucleoprotein A3): (TS27, RNA in situ) PMID:16033648; (TS21, RNA in situ) PMID:16033648
- Hnrnpab: (TS28, RNA in situ) PMID:16602821; (TS27, RNA in situ) PMID:16033648; 1 more
- Hnrnpc: (TS21, RNA in situ) PMID:15890332; (TS21, RNA in situ) PMID:16033648; 1 more
- Hnrnpd: (TS21, RNA in situ) PMID:16033648; (TS28, RNA in situ) PMID:16602821
- Hnrnpdl: (TS28, RNA in situ) PMID:16602821; (TS27, RNA in situ) PMID:16033648; 2 more
- Hnrnpf: (TS21, RNA in situ) PMID:16033648; (TS27, RNA in situ) PMID:16033648
- Hnrnph1: (TS21, RNA in situ) PMID:16033648; (TS27, RNA in situ) PMID:16033648
- Hnrnph2: (TS27, RNA in situ) PMID:16033648; (TS21, RNA in situ) PMID:16033648
- Hnrnph3: (TS28, RNA in situ) PMID:16602821
- Hnrnpk: (TS27, RNA in situ) PMID:16033648; (TS21, RNA in situ) PMID:16033648
- Hnrnpl (heterogeneous nuclear ribonucleoprotein L): (TS21, RNA in situ) PMID:16033648; (TS27, RNA in situ) PMID:16033648; 1 more
- Hnrnpll: (TS21, RNA in situ) PMID:16033648; (TS27, RNA in situ) PMID:16033648
- Hnrnpm: (TS21, RNA in situ) PMID:16033648; (TS27, RNA in situ) PMID:16033648
- Hnrnpr: (TS21, RNA in situ) PMID:16033648; (TS27, RNA in situ) PMID:16033648
- Hnrnpu: (TS22, RNA in situ) PMID:21873192
- Homer1: (TS28, RNA in situ) PMID:16602821; (TS22, RNA in situ) PMID:14681479
- Hopx: (TS26, RNA in situ) PMID:15967424; (TS20, RNA in situ) PMID:15967424; 3 more
- Hoxa2: (TS22, RNA in situ) PMID:14681479
- Hoxa7: (TS21, RNA in situ) PMID:15618518; (TS27, RNA in situ) PMID:15618518
- Hoxa9: (TS28, RNA in situ) PMID:16602821; (TS21, RNA in situ) PMID:15618518; 1 more
- Hoxb6: (TS27, RNA in situ) PMID:15618518
- Hoxc5: (TS28, RNA in situ) PMID:16602821
- Hoxc8: (TS22, RNA in situ) PMID:14681479
- Hoxd10: (TS22, RNA in situ) PMID:14681479
- Hoxd3: (TS21, RNA in situ) PMID:15618518
- Hoxd4: (TS21, RNA in situ) PMID:15618518
- Hpcal1: (TS23, RNA in situ) PMID:16919471
- Hpgds: (TS22, RNA in situ) PMID:14681479
- Hpn: (TS28, RT-PCR) PMID:12744720
- Hprt1: (TS23, RT-PCR) PMID:39966711; (TS28, RNA in situ) PMID:16602821; 3 more
- Hr: (TS27, RT-PCR) PMID:23696569; (TS28, RT-PCR) PMID:23696569; 1 more
- Hras: (TS28, RT-PCR) PMID:28117393; (TS24, RT-PCR) PMID:28117393; 2 more
- Hrk: (TS28, RNA in situ) PMID:9555074
- Hs2st1: (TS22, knock-in reporter) PMID:14654220; (TS20, knock-in reporter) PMID:14654220
- Hs3st1 (heparan sulfate (glucosamine) 3-O-sulfotransferase 1): (TS22, RNA in situ) PMID:14681479; (TS22, RNA in situ) PMID:34321999; 4 more
- Hs3st2: (TS27, RNA in situ) PMID:15944372; (TS27, RT-PCR) PMID:15944372; 4 more
- Hs3st3a1: (TS22, RNA in situ) PMID:14681479
- Hs3st3b1: (TS27, RT-PCR) PMID:15944372; (TS22, RNA in situ) PMID:14681479; 2 more
- Hs3st4: (TS28, RT-PCR) PMID:15944372; (TS22, RNA in situ) PMID:14681479; 2 more

Identifier: EMAPA:17544
Parent terms: part of telencephalon; part of cerebral hemisphere gray matter
Child terms with annotated genes: cerebral cortex mantle layer (267); cerebral cortex marginal layer (387); cerebral cortex ventricular layer (2597); cortical subplate (267); cerebral cortex subventricular zone (1249); cerebral cortex ventricular zone (176); cortical plate (2464); cerebral cortex intermediate zone (978); cerebral cortex marginal zone (90); neocortex (3261); cerebral cortex vascular element (32); cortical preplate (98)
